PMC10334674-12967 2023 4254 MOESM4 ESM.xlsx-up-mitoDEGs In GSE122063-The Details Of Upnregulated mitoDEGs In GSE122063
Homo sapiens, Enrichr library Rummagene signatures

Study: PMC10334674, GSE122063
Set type: gene sets mined from supplementary tables of open-access papers
Resource: https://rummagene.com/

Labelled up (16):
TSPO, PMAIP1, MPST, SERHL, AK4P3, CYP27B1, QDPR, CAT, SPR, STX17, AK4, MRPL10, BOK, SERHL2, ALKBH1, ACSS3
